# PMC4852795 F1

Organism: Homo sapiens
Source: Enrichr library PFOCR Pathways 2023
Set type: genes read from a pathway figure of a published paper
Resource: https://pfocr.wikipathways.org/

Genes (14):
TSC1, TFEB, MTOR, RICTOR, DEPTOR, TSC2, INSR, PDK1, ULK1, MLST8, GRB10, IRS1, RHEB, IRS2

Study: PMC4852795
